Organism: Homo sapiens
Source: miEAA, miRTarBase mature

microRNAs (2):
hsa-miR-181a-5p hsa-miR-335-5p

microRNA set: OR11A1
